negative regulation of cell growth
Dictyostelium discoideum, Gene Ontology annotations

Any process that stops, prevents, or reduces the frequency, rate, extent or direction of cell growth.

Identifier: GO:0030308
Synonyms: down regulation of cell growth; down-regulation of cell growth; downregulation of cell growth
Parent terms: is a regulation of cell growth; is a negative regulation of growth; is a negative regulation of cellular process
Regulates: negatively regulates cell growth
Aspect: biological process
Evidence codes: IMP mutant phenotype

Genes annotated directly (2):
- gpaI (G-protein subunit alpha 9): acts upstream of or within, IMP PMID:19635129
- crlA (G-protein-coupled receptor family protein): acts upstream of or within, IMP PMID:14732403
